carboxy-lyase activity (GO:0016831)
Caenorhabditis elegans, WormEnrichr library GO Molecular Function AutoRIF Predicted zscore

Set type: genes predicted for the term from their co-expression with genes already linked to it

Genes (200):
abts-3, acr-12, apt-9, arcp-1, ast-1, B0198.3, B0222.1, bbs-8, C02B8.3, C03H5.6, C13G3.1, C15C7.4, C17H11.1, C34B4.3, cab-1, cal-4, capa-1, cdka-1, ceh-24, cest-19, cha-1, che-2, cka-2, clh-2, cmk-1,
cpna-5, dac-1, daf-37, deg-3, del-1, dgk-5, DH11.5, dhhc-11, dmsr-8, dop-1, dop-5, drn-1, egl-21, egl-47, exp-2, F02C12.2, F10E7.9, F20A1.4, F26E4.3, F28E10.1, F32B5.7, F43C9.2, F44G4.7, F54C9.7, F54G2.1,
F57C7.4, flp-1, flp-15, flp-19, flp-5, flp-9, frpr-2, frpr-9, gar-2, gbb-2, gcy-18, gcy-32, glb-24, glb-25, glc-3, glr-1, gpr-158, H10D18.1, H11E01.3, ida-1, ilcr-1, ins-30, irk-1, jnk-1, K02F2.5,
K09E4.4, kcnl-1, kcnl-3, kin-1, klp-13, kvs-1, kvs-2, kvs-3, lev-10, lgc-36, lgc-38, lgc-39, lgc-4, lgc-41, lgc-56, lgc-57, lgc-58, lge-1, lim-4, lite-1, lron-5, lron-6, madd-4, mcp-1, mdl-1,
mec-1, mec-10, mec-12, mec-17, mec-18, mec-7, mfsd-6, mps-1, mtd-1, ncx-4, nlp-14, nlp-21, nlp-50, nlp-99, nmr-2, npr-16, npr-18, npr-2, npr-27, npr-29, npr-43, npr-7, nrsn-1, nrx-1, nssp-54,
nssp-58, nssp-86, oig-5, osm-5, pag-3, pde-1, pde-4, pdf-1, pgal-1, pghm-1, pll-1, prhg-1, qui-1, R02D5.6, R05G9.5, R13H7.2, rbf-1, rgs-3, rhgf-1, rimb-1, sbt-1, seb-3, ser-2, shk-1, shw-1,
slo-2, snet-1, snn-1, snt-4, sphr-1, sra-12, sre-23, srsy-2, srw-10, srx-45, ssr-2, sto-2, sul-2, syd-1, T06G6.3, T10G3.8, T13A10.2, T27A10.2, T28D6.5, tbc-18, tmem-132, trk-1, tsp-7, twk-17, tyra-3,
unc-10, unc-104, unc-14, unc-18, unc-2, unc-24, unc-25, unc-4, unc-46, unc-58, unc-79, unc-86, VM106R.1, W02C12.2, W05F2.7, xbx-9, Y102A11A.9, Y106G6G.2, Y119C1B.3, Y73F8A.5, Y9C2UA.1, ZC132.3, ZC443.4, ZK54.3, znf-474
